Organism: Xenopus laevis
Source: Xenbase phenotype annotations

Genes whose perturbation gives this phenotype (2):
- adprhl1.L (ADP-ribosylhydrolase like 1 L homeolog): morpholino injection PMID:32726316
- adprhl1.S (ADP-ribosylhydrolase like 1 S homeolog): morpholino injection PMID:32726316

Phenotype: decreased size of the actin filament
An abnormal reduction in the size of the actin filament.
Identifier: XPO:0131599
Synonyms: abnormally small actin filament
